GO term: hydrolase activity, acting on ester bonds
Species: Caenorhabditis elegans
Database: Gene Ontology annotations
Description: Catalysis of the hydrolysis of any ester bond.
Identifier: GO:0016788
Synonyms: esterase activity
Parent terms: is a hydrolase activity
Child terms with annotated genes: single-stranded DNA endonuclease activity (3); ribonuclease MRP activity (1); exonuclease activity (44); sulfuric ester hydrolase activity (2); lipase activity (89); thiolester hydrolase activity (31); DNA endonuclease activity, producing 5'-phosphomonoesters (9); DNA endonuclease activity, producing 3'-phosphomonoesters (7); RNA endonuclease activity producing 5'-phosphomonoesters, hydrolytic mechanism (20); RNA endonuclease activity producing 3'-phosphomonoesters, hydrolytic mechanism (2); double-stranded RNA-specific ribonuclease activity (3); phosphoric ester hydrolase activity (309); flap endonuclease activity (7); carboxylic ester hydrolase activity (86); double-stranded DNA endonuclease activity (1)
Aspect: molecular function
Further genes annotated only to more specific terms: 506
Evidence codes: IBA biological aspect of ancestor; IEA electronic annotation

Genes annotated directly: enables, IEA (31):
- R07B7.8 (Lipase_GDSL domain-containing protein)
- pgap-1 (GPI inositol-deacylase)
- C25H3.3 (Acyl-coenzyme A thioesterase 13)
- lipl-7 (Lipase)
- F13H8.11 (Lipase_GDSL domain-containing protein)
- Y48G10A.1 (S-formylglutathione hydrolase)
- Y39B6A.7 (SGNH hydrolase-type esterase domain-containing protein)
- inpp-4B (PH domain-containing protein)
- R07B7.9 (Lipase_GDSL domain-containing protein)
- T19D7.7 (Lipase_GDSL domain-containing protein)
- F54F11.1 (SGNH_hydro domain-containing protein)
- B0432.8 (Deoxyribonuclease TATDN3)
- crn-2 (Deoxyribonuclease TATDN1)
- C25H3.14 (Acyl-coenzyme A thioesterase 13)
- Y37H2A.1 (Deoxyribonuclease TATDN2)
- lipl-8 (Lipase)
- lipl-2 (Lipase)
- lipl-5 (Lipase lipl-5)
- Y73B6BL.37 (Lipase_GDSL domain-containing protein)
- lipl-1 (Lipase lipl-1)
- lipl-4 (Lipase lipl-4)
- crn-1 (Flap endonuclease 1)
- W02B12.1 (Lipase_GDSL domain-containing protein)
- ath-1 (palmitoyl-protein hydrolase)
- fan-1 (Fanconi-associated nuclease;Fanconi-associated nuclease 1 homolog)
- Y65B4BR.1 (Lipase_GDSL domain-containing protein)
- F36A2.9 (Lipase_GDSL domain-containing protein;SGNH_hydro domain-containing protein)
- F09C8.1 (Triacylglycerol lipase)
- lipl-3 (Lipase lipl-3)
- Y24F12A.1 (Deoxyribonuclease TATDN2)
- dbr-1 (Lariat debranching enzyme)

Genes annotated directly: enables, IBA (4):
- C24B5.4 (DUF1907 domain-containing protein)
- F11C1.4 (Lipid droplet-associated hydrolase)
- F26A3.1 (Lipid droplet-associated hydrolase)
- pgap-3 (Post-GPI attachment to proteins factor 3)
